Organism: Homo sapiens
Source: Enrichr library DepMap WG CRISPR Screens Broad CellLines 2019
Set type: genes whose CRISPR knockout reduces the fitness of a cancer cell line
Resource: https://depmap.org/

Genes (364):
AARD, ABHD17A, ABT1, ACAP3, ACOT12, ACTG1, ADAM11, ADPRS, AGMAT, AGRN, AHCYL1, AIP, AKIRIN1, ALG8, ARHGEF7, ARID1A, ARID3C, ASPM, ATAD3A, ATAD3B, ATP5F1A, ATP5MG, ATP5PF, BACC1, BPTF,
BRD2, BRIP1, BRPF1, C12orf56, C17orf58, C19orf25, C6orf136, C8orf33, C8orf82, CALML6, CARS2, CATSPERD, CCDC144A, CCDC144NL, CCDC51, CCNL2, CCR5, CD164, CD5, CDC25B, CDK4, CDS2, CENPP, CENPU, CEP55,
CHRAC1, CHRNG, CHTOP, CIT, CIZ1, CLCNKB, CNTNAP1, COA3, COA5, COG6, COQ5, COQ7, CS, CSH2, CTC1, CTDNEP1, CWC25, CWF19L1, DAZAP1, DERL2, DFFB, DIAPH3, DIDO1, DNAJA1, DNM1,
DPF2, DPH1, DPH2, DPH5, DPP7, DPPA2, DPPA5, EIF4E2, ELMO2, ESCO2, ESPN, EVA1B, FAAH, FAAP20, FAM110D, FAM135B, FAM229A, FBXO42, FECH, FGFR1, FIS1, FLII, FNDC10, FOSL1, FOXM1,
FRG2C, G3BP1, GALK1, GANAB, GATB, GATC, GFM2, GLI4, GLRX3, GML, GOLGA6D, GOLGA6L6, GPAA1, GPI, GPR20, GSDMD, HAPLN2, HCRTR1, HES6, HK2, HMBS, HNRNPCL1, HPCA, HS6ST1, HSD11B1L,
ICMT, IDH3A, INTS12, IQCC, ITGAV, ITGB5, KAT7, KCTD10, KDF1, KDSR, KIF20A, KIF22, KIF2C, KLF16, KMT5A, KRTAP10-1, KRTAP10-9, KRTAP9-2, KRTAP9-4, LAMTOR1, LARP7, LCMT1, LENG1, LIG3, LIMS1,
LINC02875, LMAN2, LMNA, LPAR1, LSM10, LY6K, MARCHF9, MASP2, MAST2, MBD6, MED31, MEMO1, METTL23, MGAT1, MIB2, MLX, MMEL1, MMP17, MORN1, MRM2, MROH6, MRPL1, MRPL22, MRPL23, MRPL44,
MRPL47, MRPL48, MRPL51, MRPS15, MRPS17, MRPS18C, MRPS2, MRPS28, MT2A, MTERF3, MTERF4, MTF1, MTG1, MTRFR, MTRNR2L1, MTSS1, MUS81, MYBL1, NAPRT, NARS2, NDUFA10, NDUFB7, NDUFB9, NDUFS1, NDUFS8,
NECAP2, NFATC2IP, NFE2, NGDN, NISCH, NKX2-5, NME2, NME6, NPIPA5, NPIPB5, NPM3, NR0B2, NSRP1, NSUN4, NT5C, NUDT16L1, OGFR, OPA1, OR2T33, OR4A47, OSBP, OTOP2, OXSM, PABIR1, PAPOLA,
PARP10, PARVA, PCDHA13, PCNX3, PDCD6IP, PDCL, PDE12, PDS5A, PEX10, PFDN4, PFKFB4, PHACTR4, PHIP, PLEC, PLEKHM2, PLEKHN1, POC1B, POLR1G, PPOX, PPP1CC, PRAMEF17, PRDX1, PRKCZ, PRR7, PRSS50,
PRUNE1, PTCD1, PTGES2, PTPRU, PUM1, PXN, PYURF, RAB18, RAB1B, RAB3A, RAD54L, RBSN, RELA, RGS14, RHOA, RHPN1, RIC8A, RNF123, RNF25, RPL26L1, RPUSD3, RPUSD4, RRAGA, RRAGC, RSAD1,
SAMD12, SCAF4, SCNN1D, SCRIB, SCRT1, SCYL1, SEPHS1, SEPTIN2, SET, SETD5, SIRPA, SLBP, SLC25A37, SLC35B2, SLC38A12, SLC3A2, SLX9, SMARCA2, SMARCA5, SMARCC1, SMIM1, SNED1, SNORC, SP2, SP3,
SPDYE1, SREBF1, SSB, SUCO, SUDS3, TAF1A, TAF3, TAF4, TBC1D20, TEFM, TEKT2, TFB1M, TIGD5, TM7SF2, TMCO6, TMED9, TMEM239, TMEM240, TMEM52, TMEM82, TNFRSF4, TPM2, TPM4, TRAPPC9, TRIM37,
TRMT61A, TRNP1, TROAP, TRUB2, TUBA4A, TUSC2, TVP23C, TWF1, UBE2J2, UBE2O, UBE4B, UBIAD1, UPF3A, UQCC1, UQCC2, USP6, UTP6, VDAC1, VMO1, VPS16, VPS45, VPS4A, WARS2, WDR83, WDTC1,
XYLT2, YPEL1, YPEL3, YTHDF2, YWHAZ, ZACN, ZBTB7A, ZC3H3, ZMYND10, ZNF174, ZNF511, ZNF555, ZNF593, ZNF696

Gene set: HCC2935
